# HES5 (hes family bHLH transcription factor 5)

Organism: Homo sapiens
Source: ChEA3, Enrichr query co-occurrence library
Content: the 300 genes that most often appear with the factor in gene lists submitted for enrichment analysis

Co-occurring genes (299):
FOS EGR2 LFNG ID3 EGR1 ID1 GATD3 BHLHE40 FZD9 NRARP SOX9 FGFR3 NPPC NOTCH1 SOX2 JUN CCND1 FOSL2 DLL1 VSIG2 WNT4 DDR2 ASCL1 ID4 FABP7
NR4A1 TTYH1 CACNA1A FOSB EFNA2 INSM1 COL2A1 TNC HEY1 LRIG1 MRTFA EDNRB PTP4A3 PLCH2 CDKN1A IGFBP5 JUNB S100A10 SOX21 ID2 CSTB CCN1 SOX11 PHGDH LGALSL
LHX2 CXCR4 PAX6 NUPR1 GADD45G PXDN DUSP12 LPAR1 EGR3 CEBPB PDGFB APOE RFX4 NR2F1 ZFP36L1 NNAT HHAT ATF3 NRXN2 CAMK2N1 PPP1R1B DLEC1 TINAGL1 CELSR1 AURKB
NCOA3 ADGRG1 CCL2 VEGFA CCN2 PTPRZ1 RGMA NTRK2 SOX4 KLF4 CCND2 TGFB2 LOXL2 DPYSL2 SMOC1 PLPPR3 BTG2 NGEF CHD6 FZD2 CA2 S1PR1 HES6 DDIT4 PCDH8
MAFB HMGCS2 SFRP1 ZBTB16 PRXL2A STMN3 HOOK1 POU3F2 VIM OSER1 BACH2 HOOK2 PRKCB IGFBP3 NSG2 SBK1 WNT7B TXNIP GC FADS1 OLIG1 CEBPA PRSS23 SMPD3 IGFBP2
PFKFB3 JAG1 SMAD7 SLC2A1 NPTX2 KIF21B CRABP1 HEY2 ITPKA MEIS2 TNFRSF14 FZR1 CXCL14 DLK1 IRF8 COL1A1 GADD45B BMP7 MLF2 HES4 FGFR1 TIMP3 PLAU EEF1A2 LHFPL3
TRIB1 SOX8 EPHA8 NR2F2 GDF15 OLFML3 GLI3 POLR2D IGF2 CNTN1 SLC1A3 CELF3 DUSP6 ADM ICAM1 MYC WNT7A GJA1 TAGLN3 CDKN1C ATP1B2 NFIL3 ATP1A2 HSPB1 POU3F1
EFNB2 EPHB1 PLPP3 TRAF3 ASIC2 RHBDL3 PRDM1 EBF1 DNPEP FJX1 CRABP2 IRX3 PCDHB16 AQP4 RASGRP1 PITX1 CYP26B1 CSPG5 FOXD1 STAT3 THBS1 NCAN FLNC POU3F3 SPARC
DACH1 SFRP2 RAP1GAP CXXC1 BCL11A LIX1 BCAN NOG MYCN NES FOXO1 NFIA PDLIM4 TUBB2B FLRT1 NEUROG2 RHPN2 HOPX MFSD2A SOCS3 NR4A2 CEBPD GLI2 ALPL KIT
ALDOC FST DPYSL3 GRIK3 HEYL H19 CYP1B1 COL9A3 RPRM CXCL10 CD9 SMAD3 ETV4 OLIG2 LITAF ADAMTS1 MDK HTRA1 SPRY4 FADS2 NOTCH2 RSPO3 RASD1 STAT1 FRZB
MSI1 KCNH4 FEZF2 GJB2 EMX2 SOX3 GFAP BTBD17 DBN1 SLC1A2 LEF1 AGXT NR4A3 LMO1 NOL3 CLDN5 SYT11 DHRS3 CXCL12 EBF3 ICAM5 NPTX1 CKB APCDD1 KCNQ2
CHEK2 CALB2 ITM2C MELTF LMO2 MMEL1 NDRG2 ETV5 SERPINB8 CD82 DLL3 S1PR5 LIF EPAS1 BCL2 NUSAP1 GEM ERRFI1 DCX CXCL2 PTN DKK3 NEUROD2 ZIC2
